Organism: Homo sapiens
Source: Enrichr library Rummagene transcription factors
Set type: gene sets mined from supplementary tables of open-access papers
Resource: https://rummagene.com/

Genes (21):
- SMARCA2 (SWI/SNF related BAF chromatin remodeling complex subunit ATPase 2)
- MTA2 (metastasis associated 1 family member 2)
- ZBED3 (zinc finger BED-type containing 3)
- EXOSC4 (exosome component 4)
- TGIF1 (TGFB induced factor homeobox 1)
- ZBTB16 (zinc finger and BTB domain containing 16)
- HDAC4 (histone deacetylase 4)
- SFPQ (splicing factor proline and glutamine rich)
- ZFP36 (ZFP36 zinc finger CCCH-type)
- LSM7 (LSM7 homolog, U6 small nuclear RNA and mRNA degradation associated)
- MYB (MYB proto-oncogene, transcription factor)
- DNMT3B (DNA methyltransferase 3 beta)
- DNMT1 (DNA methyltransferase 1)
- RBBP7 (RB binding protein 7, chromatin remodeling factor)
- ARID4A (AT-rich interaction domain 4A)
- KLF11 (KLF transcription factor 11)
- TRIM28 (tripartite motif containing 28)
- SAP130 (Sin3A associated protein 130)
- LSM4 (LSM4 homolog, U6 small nuclear RNA and mRNA degradation associated)
- HDAC7 (histone deacetylase 7)
- EXOSC8 (exosome component 8)

Gene set: PMC5904768-6918797.f1.xlsx-KLF14 Edger biotype-GeneID KLF14
Study: PMC5904768
